Organism: Homo sapiens
Source: miEAA, NPInter precursor

microRNAs (4):
- hsa-mir-1296
- hsa-mir-3176
- hsa-mir-421
- hsa-mir-99b

microRNA set: RPS10
